Transcription factor: GCM1 (GCM transcription factor 1)
Species: Homo sapiens
Database: ChEA3 tissue library, endocrine glands
Content: genes co-expressed with the factor in samples of this tissue

Co-expressed genes (300):
DHODH, GEMIN6, CFAP299, RP11-24B13.2, IGSF6, MIX23, EIF5AL1, RP5-928E24.4, IDO2, RAB40B, TTC39C, RPL7P23, SLC24A2, FTH1P5, NEUROD1, METTL2A, RPS26P31, OAZ3, CEP76, KLHL35, AC139143.2, ZNF268, UQCRHL, RP11-628J14.1, ZNF3,
FTH1P4, DRC8, RPL7P44, FTLP3, SDHAF4, MMACHC, OR1E3, ZNF665, SOX11, RP11-618I10.2, ZNF90, NLGN4Y, OR52E3P, LRRC69, RP4-666O22.3, LLPHP1, NANOGP3, BECN1P2, RP11-1217F2.18, ZC3H8, FAM90A6P, KRTAP9-8, MED28P5, MED6P1, OR8H1,
RP11-291O7.1, SOCS2P1, FKBP4P7, KRTAP15-1, RP11-421N10.1, PAICSP7, AGGF1P9, RP11-500M10.1, RP11-642E20.2, OR4Q2, SSU72L3, AGGF1P7, OR4C48P, AC104843.4, CYP2C58P, AC005178.1, BECN2, RP11-118H4.3, MSRB1P1, OR7G2, MTND1P33, MTND6P17, OR4A11P, OR51D1, CIR1P3,
FMO11P, RP11-90K18.1, OR4K16P, RP11-388E23.4, KLLN, CH507-254M2.5, CTD-2151A2.2, RP11-754I20.1, TRIM64C, RP11-154D6.2, TAAR5, RP11-101E19.7, MARK2P10, AC004987.10, AC010468.3, SOCS5P1, RP11-313I2.6, AC236040.1, OR5AS1, OR4A17P, RP11-441A11.1, CTD-2197M16.1, CYCTP, OR51H2P, HNRNPDLP3,
TP53TG3HP, HSFY1P1, AC005609.2, DEFB108D, OR5AC2, PAXBP1P1, PGAM1P13, RCC2P2, RP1-300I2.3, RP11-167H9.1, RP11-350G8.4, RP11-402G3.6, RP11-402P6.6, RP11-432M8.14, RP13-34L8.7, RP13-359K18.1, SLC2A13P1, FTLP18, RP11-1267H10.1, KRTAP19-4, OR4C50P, RP11-405F3.2, RP11-630H24.4, OR10AG1, OR4S1,
RP11-108M12.2, OR2T12, RP3-437C15.2, GU182343.1, AC098817.5, RP11-598F17.2, UBE2V1P4, OR4X1, OR10AF1P, ELK1P1, RP11-113D6.9, CTD-2011G17.1, RP11-303G3.10, RP11-846F4.11, DRAXINP1, CYCSP44, MTCO3P4, RP11-348M3.6, RP11-485B17.12, RP11-75N20.2, RP11-796L2.1, OR4C11, RP11-346K17.3, NOTCH2P1, RP11-280K24.6,
HMGN1P32, LLNLF-191E4.2, MTND2P25, OR5BE1P, RP11-286H14.2, RP11-149P14.1, RARRES2P8, RP11-529A4.16, RP11-12P19.2, RP1-202I21.3, TAAR3P, OR4A42P, OR5BN2P, RP3-406C18.1, MTND1P26, RP11-360K13.2, OR7A11P, OR4A13P, IGKV2D-38, KRTAP4-5, H4C7, CTC-661I16.2, RP11-782E2.2, RP11-140I16.2, CTD-2356P16.6,
ZNF891, RP1-203C2.2, ARL2BPP10, SFTPA3P, XXBAC-B33L19.10, RBM22P12, CLUHP11, RP11-738O11.9, RP4-639J15.2, GS1-466O4.2, RP11-493E3.2, OR5M9, RP1-43O17.1, RP11-795A2.2, PCNPP2, RPL12P45, RP11-505K1.1, HPRT1P3, RP11-497J7.1, RPS3AP17, BTBD7P2, HMGB1P32, RP4-591B8.3, BRWD1P1, RP11-101E5.2,
RP11-20E23.1, RP11-266I3.8, RP11-5P18.3, RP11-146P2.1, RP11-179H18.8, RP11-1037D22.1, CTD-2151A2.3, OR6C71P, HNRNPH3P1, RP11-157E21.2, RP11-432M8.6, RP11-269M20.2, LCE6A, RP11-768G3.1, AC002314.4, MTCO2P3, IGLVIV-66-1, RP11-313I2.8, KRTAP13-1, RP1-57E3.1, OR51V1, RP11-134C1.1, RP11-626I20.2, RP11-814M22.2, OR4A18P,
OR51A4, RP11-43A1.1, AC009965.1, RP11-775E10.1, HMGB3P8, AC062016.3, RP11-617O8.1, HINFP, CBX3P8, MTCO3P1, RP11-45J1.1, GS1-466O4.5, VN1R65P, OR4C16, OR5D16, RP4-800O15.3, RP11-533K11.1, OR5M13P, RP11-790I12.3, OR51C4P, TOMM20P3, RP11-960H2.2, ABC12-47043100G14.2, ABC8-43014700C16.1, ABHD17AP7,
AC005042.1, AC005626.3, AC005794.1, AC006070.12, AC006133.3, AC006160.8, AC006328.1, AC006335.10, AC006335.6, AC006366.3, AC006390.4, AC006445.1, AC006499.9, AC006989.2, AC007115.3, AC007322.1, AC007322.5, AC007322.7, AC007742.3, AC007967.2, AC007967.4, AC008622.1, AC008641.1, AC008834.2, AC009121.1,
LINC03052, AC009491.2, AC009892.2, AC009947.2, AC009963.4, AC009969.1, AC010086.5, AC010141.6, AC010141.8, AC010154.2, AC010492.4, AC010518.2, AC010518.3, AC011380.1, AC012005.2, AC012306.2, AC012363.1, AC015818.6, AC016734.1, AC017019.1, AC018902.1, AC022210.1, AC026449.1, AC055866.1, AC063956.1
